# rno-miR-758-3p

Organism: Rattus norvegicus
Source: miRDB v6.0
Method: targets predicted by MirTarget, scored from 50 to 100; a score above 80 is most likely real

Predicted targets, score 80 to 90 (43):
Abcb1a Ago1 Agpat5 Arl11 Asb3 Atp7b Bicra Bmp7 C1h6orf120 Calcr Dpp4 Epn3 Fam110c Gad2 Ints2 Lrfn2 Lrrc59 Mad1l1 Marf1 Mcm8 Meis2 Mrm1 Mthfs Nfat5 Odam
Pgrmc1 Prl8a9 Ripk1 Rnf19a Scn9a Spag9 Stk40 Stxbp1 Tectb Tfrc Trim39 Tube1 Vmp1 Vom2r31 Wtap Xrcc2 Zcchc9 Zpr1

Predicted targets, score 90 to 100 (11):
- Bach2 (BACH transcriptional regulator 2)
- Cnnm4 (cyclin and CBS domain divalent metal cation transport mediator 4)
- Map2k1 (mitogen activated protein kinase kinase 1)
- Zbtb7a (zinc finger and BTB domain containing 7A)
- Pum2 (pumilio RNA-binding family member 2)
- Igsf10 (immunoglobulin superfamily, member 10)
- Akr1c8 (aldo-keto reductase family 1 member C8)
- Cntnap4 (contactin associated protein family member 4)
- C19h4orf51 (similar to human chromosome 4 open reading frame 51)
- Zfpm2 (zinc finger protein, multitype 2)
- Hsd11b1 (hydroxysteroid 11-beta dehydrogenase 1)
